Organism: Drosophila melanogaster
Source: FlyEnrichr library GO Biological Process GeneRIF Predicted zscore
Set type: genes predicted for the term from their co-expression with genes already linked to it

Genes (11):
- Akap200 (A kinase anchor protein 200)
- aop (anterior open)
- chic (chickadee)
- CycY (Cyclin Y)
- drk (downstream of receptor kinase)
- Ge-1 (Ge-1)
- inc (insomniac)
- Lam (Lamin)
- Pabp2 (Pabp2)
- Src42A (Src oncogene at 42A)
- Vang (Van Gogh)

Set: small GTPase mediated signal transduction (GO:0007264)
